euchromatin
Candida dubliniensis CD36, Gene Ontology annotations

A dispersed and relatively uncompacted form of chromatin that is in a transcription-competent conformation.

Identifier: GO:0000791
Synonyms: transcriptionally active chromatin
Parent terms: is a chromatin
Aspect: cellular component
Evidence codes: IEA electronic annotation

Genes annotated directly: located in, IEA (4):
SMC2, SSN3, TOP2, YCS4
